Organism: Homo sapiens
Source: ChEA3 tissue library, muscle
Content: genes co-expressed with the factor in samples of this tissue

Co-expressed genes (300):
RP11-554L12.3, RP11-719K4.3, FKBP1AP3, MRPL57P6, ZDHHC20P3, MTHFD2P2, RP11-505K1.1, NPBWR2, DUXAP11, LCE3B, RP11-143N13.4, AC007326.12, ECEL1P1, RP11-566H16.1, RP11-393M18.5, AC004866.3, LY6G6D, KRTAP21-2, DADB-110M10.7, XXBAC-BPG32J3.19, GPR6, IMP3P1, DEFB107A, DEFB107B, RP11-533K11.1,
IGKV1-37, RP11-583F24.6, SST, CTAGE3P, KRTAP4-2, AC100821.1, MOS, RSPO2, CDY3P, KRTAP10-2, RBP3, OR1E3, RP11-1149M3.2, BNIP3P6, RP11-272G22.1, AC010086.5, GGT1, RP11-414H17.2, TSPY25P, KRTAP9-1, ATP7B, IGLV3-15, RP11-1223D19.6, TSPY24P, ST6GALNAC3,
HOXA13, AC009491.2, IGHV3OR16-7, IGLVIV-66-1, HOXD9, IQGAP2, GNG13, AC114755.2, RP11-295P22.3, GU182343.1, RP11-746P2.3, RP11-144A16.4, RP11-261B23.2, RP11-324E6.4, UBTFL10, AKAP4, OR10G6, KLF2P1, DEFB106A, OR1F1, SEZ6L2, LCN9, CLPSL2, RPL7L1P7, MTCO1P39,
LCE3E, EVX1, BCRP5, RP11-476I15.6, IGLV3-19, IGKV1OR2-6, RP11-746P2.5, HOXD10, PUDPP1, RPL37P21, KRTAP20-2, OR5D18, RP11-80N2.2, RP11-776A13.4, CHST2, ARL2BPP1, LRRN2, ZNF736P4Y, ADAMTS20, RP11-359P18.8, CLUHP11, AF146191.1, DEFB126, SERPINA7P1, RP1-85D24.1,
RP11-291C6.1, TMEM63C, TTLL6, NBPF7P, DRD2, AC010184.1, CRTAC1, RP11-977G19.10, PITX2, SNX18P8, RP5-1012F16.2, RSPO4, RP11-265D20.1, RP5-991C6.2, TRAV15, LUM, H2AJ, SPATA31E1, RARRES2P4, ENTPD3, HLA-N, DLGAP3, ATP6V0CP2, FKBP10, OR6K6,
AC243734.1, RP11-478L17.1, AKAIN1, RP11-1236K1.11, TPBGL, OR10N1P, RP11-75L1.6, RP4-813F11.3, GCNT1P4, CBS, RP11-451O18.1, IGLV11-55, SPMIP9, FGFBP3, ATP12A, LOC401913, RP3-378P9.2, IGHV1OR16-1, KRT18P54, RP4-604G5.3, RP11-73B2.3, CHSY3, RP11-539E17.3, AP006294.2, RP11-3L10.3,
HOXD11, PALM3, RP5-824H1.1, TRDJ4, RP11-3L10.2, GU182343.7, RP11-368M16.8, BPY2DP, RPL22P5, OR2AQ1P, RP11-14J7.1, IGKV1D-32, AB019438.66, AC005042.1, AC006499.9, AC008622.1, AC008641.1, AC010154.2, AC011380.1, AC012363.1, AC016734.1, AC018902.1, AC022210.1, AC026449.1, AC055866.1,
AC063956.1, AC063956.2, AC069499.1, AC073130.2, AC087651.1, AC098784.1, AC104581.1, AC105009.1, AC126407.1, AL049872.1, AL135842.1, AL138751.1, AL158839.1, AL162426.1, AL356135.1, AP000350.8, AP001888.1, CDY19P, CH17-184J24.2, CH17-223I5.7, CR759815.1, CR847794.1, CTD-3216D2.4, DNAJC19P2, GU182339.6,
GU182343.5, GU182351.11, GU182354.3, GU182354.5, GU182358.3, IGHD1-1, IGHD1-14, IGHD1-20, IGHD1-26, IGHD1-7, IGHD1OR15-1A, IGHD1OR15-1B, IGHD2-21, IGHD3-16, IGHD4-11, IGHD4-17, IGHD4-23, IGHD4-4, IGHD4OR15-4A, IGHD4OR15-4B, IGHD5-12, IGHD5-18, IGHD5-24, IGHD5-5, IGHD5OR15-5A,
IGHD5OR15-5B, IGHD6-13, IGHD6-19, IGHD6-25, IGHD6-6, IGHD7-27, IGHJ1P, IGHV1OR16-2, IGHVII-40-1, IGHVIII-22-2, IGLV3-30, KRT18P53, KRTAP9-10P, LL22NC03-23C6.15, MTCYBP6, MTND4LP25, NMTRS-TGA3-1, OFD1P13Y, REXO1L9P, RP1-66C13.2, RP11-1437A8.7, RP11-145M9.2, RP11-147B8.3, RP11-157B13.10, RP11-17E15.1,
RP11-23E10.7, RP11-324E6.8, RP11-366N18.5, RP11-42I10.3, RP11-435I10.6, RP11-441G8.1, RP11-467N20.8, RP11-468N14.3, RP11-468N14.8, RP11-536P16.3, RP11-564H18.1, RP11-630H24.3, RP11-932O9.3, RP5-1174J21.1, RP6-166C19.18, RP6-166C19.23, RPL41P1, SPDYE13, ELOCP10, ELOCP34, ELOCP35, TEX28P1, TEX28P2, TRBD1, TRDD1,
TRDD2, TRDD3, TRIM60P10Y, TRIM60P8Y, TRIM60P9Y, TSPY16P, TSPY21P, USP9YP16, USP9YP23, USP9YP24, VN1R105P, WI2-1043J20.1, XXBAC-BCX105G6.11, YWHAEP2, ZNF736P12Y, ZYXP1, GU182339.12, GU182347.12, RP11-373F14.1, RP11-275N1.3, IGHVII-15-1, IGHVIII-67-3, RP11-417P24.1, UBDP1, GAPDHP17

Transcription factor: GSC2 (goosecoid homeobox 2)
